GO term: negative regulation of DNA methylation-dependent heterochromatin formation
Species: Arabidopsis thaliana
Database: Gene Ontology annotations
Description: Any process that decreases the rate, frequency, or extent of DNA methylation-dependent heterochromatin formation.
Identifier: GO:0090310
Synonyms: negative regulation of DNA methylation-dependent heterochromatin assembly
Parent terms: is a negative regulation of heterochromatin formation
Regulates: negatively regulates DNA methylation-dependent constitutive heterochromatin formation
Aspect: biological process
Evidence codes: IMP mutant phenotype

Genes annotated directly (1):
- AT1G09060 (JmjC domain protein JMJ24): involved in, IMP PMID:26798133
